regulation of calcium-mediated signaling
Arabidopsis thaliana, Gene Ontology annotations

Any process that modulates the frequency, rate or extent of calcium-mediated signaling, the process in which a cell uses calcium ions to convert an extracellular signal into a response.

Identifier: GO:0050848
Synonyms: regulation of calcium-mediated signalling
Parent terms: is a regulation of intracellular signal transduction
Regulates: regulates calcium-mediated signaling
Child terms with annotated genes: positive regulation of calcium-mediated signaling (1)
Aspect: biological process
Evidence codes: IMP mutant phenotype

Genes annotated directly (1):
- RIC3 (ROP-interactive CRIB motif-containing protein 3): acts upstream of or within, IMP PMID:15824136
